# Polyarticular Juvenile Idiopathic Arthritis

Organism: Homo sapiens
Source: Harmonizome dataset DisGeNET Gene-Disease Associations
Set type: disease
Association: gene-disease associations curated from genetic association studies
Measurement: genetic association by data aggregation from genome-wide association and other genetic association studies

Genes (30):
- ANKRD55 (ankyrin repeat domain 55)
- ATXN2 (ataxin 2)
- CCR3 (C-C motif chemokine receptor 3)
- CCR5 (C-C motif chemokine receptor 5)
- COG6 (component of oligomeric golgi complex 6)
- CXCR3 (C-X-C motif chemokine receptor 3)
- DEK (DEK proto-oncogene)
- FAS (Fas cell surface death receptor)
- IL2RA (interleukin 2 receptor subunit alpha)
- IL2RB (interleukin 2 receptor subunit beta)
- IL33 (interleukin 33)
- IL6 (interleukin 6)
- IL6R (interleukin 6 receptor)
- JAZF1 (JAZF zinc finger 1)
- LACC1 (laccase domain multifunctional purine nucleosidase 1)
- LNPEP (leucyl and cystinyl aminopeptidase)
- LTBR (lymphotoxin beta receptor)
- MMP2 (matrix metallopeptidase 2)
- MMP9 (matrix metallopeptidase 9)
- PRR5L (proline rich 5 like)
- PTPN2 (protein tyrosine phosphatase non-receptor type 2)
- RMI2 (RecQ mediated genome instability 2)
- RUNX1 (RUNX family transcription factor 1)
- STAT1 (signal transducer and activator of transcription 1)
- STAT4 (signal transducer and activator of transcription 4)
- TIMMDC1 (translocase of inner mitochondrial membrane domain containing 1)
- TNF (tumor necrosis factor)
- TYK2 (tyrosine kinase 2)
- UBE2L3 (ubiquitin conjugating enzyme E2 L3)
- ZFP36L1 (ZFP36 like 1 zinc finger CCCH-type)

Link: https://www.disgenet.org/browser/0/1/0/C3890205
